# PKCA (protein kinase C alpha)

Organism: Homo sapiens
Source: KEA3, The Kinase Library library
Content: substrates predicted from peptide-array kinase motifs

Predicted substrates (919):
ABCB1, ABCC5, ABI1, ABR, ACAP1, ACBD3, ACIN1, ACO1, ACSS2, ADAM10, ADAR, ADCY5, ADD1, ADD2, ADD3, ADGRL1, ADRA1A, ADRA1D, ADRA2A, ADRB2, AEBP2, AFAP1, AGAP3, AHNAK2, AHR,
AKAP12, AKAP13, AKAP5, AKAP6, ALKBH5, ALPK3, ALYREF, AMPD2, AMPH, ANK2, ANK3, ANKRD33B, ANTXR1, APC, APIP, AQP9, AR, ARFGEF2, ARHGAP10, ARHGAP11A, ARHGAP17, ARHGAP21, ARHGAP35, ARHGAP39, ARHGAP9,
ARHGEF11, ARHGEF12, ARHGEF16, ARHGEF17, ARHGEF18, ARHGEF26, ARHGEF5, ARRB1, ARVCF, ATF1, ATN1, ATOSB, ATP5F1A, ATP8B1, ATRX, ATXN2, ATXN7, AURKB, AUTS2, BARD1, BBC3, BBX, BCCIP, BCL11B, BCL7C,
BICD1, BIRC6, BIVM, BLTP1, BLTP2, BLVRA, BMI1, BMP2K, BNC1, BORCS6, BRAF, BTK, BUD23, C2CD2, C2CD2L, CABLES2, CACNA1B, CACNG2, CAMSAP1, CAMSAP2, CAMSAP3, CAPN1, CAPN2, CARD9, CASK,
CASKIN2, CASP6, CASR, CAVIN3, CBX4, CBX8, CCDC120, CCDC8, CCDC88B, CCT6A, CCT8, CD6, CD74, CDC25A, CDC25B, CDC42BPA, CDC42BPB, CDC7, CDCA2, CDCA7, CDCA8, CDK11A, CDK11B, CDK13, CDK16,
CDK17, CDK5R2, CDK9, CDR2L, CENPA, CENPK, CEP128, CEP131, CEP170, CEP170B, CEP41, CEP68, CERT1, CHCHD3, CHD1, CHD4, CHEK2, CHERP, CHKB, CHRM1, CIC, CKAP2, CLCN2, CLCN3, CLINT1,
CLK2, CLK3, CLPTM1, CNOT1, CNP, COBLL1, COIL, COMMD3-BMI1, COPS7A, CPSF7, CPT1C, CRACR2B, CREB1, CREBZF, CRTC1, CRYBG1, CSDE1, CT83, CTDSPL2, CTNND2, CUL4A, CYP3A4, CYS1, CYTH1, CYTH2,
DAB2, DAPK3, DAXX, DDA1, DDHD1, DDX1, DDX20, DDX3X, DDX46, DDX5, DDX56, DEF6, DENND1C, DENND2B, DENND3, DEPDC5, DERL1, DES, DGAT1, DGKD, DGKG, DGKZ, DIAPH1, DKC1, DLC1,
DLG1, DLG5, DLGAP4, DMAP1, DMXL1, DNAJB9, DNAJC14, DNM2, DNPH1, DNTTIP1, DNTTIP2, DOCK6, DOCK7, DOCK8, DOT1L, DPYSL2, DR1, DRD2, DSN1, DSP, DTL, DUOX1, DUSP10, DVL3, DYNC1LI1,
DYNC1LI2, E2F1, EDNRA, EEF2K, EFCAB14, EFS, EGFR, EHBP1, EIF2S2, EIF4B, EIF4G1, ELFN1, EML3, ENGASE, EPHA2, EPS8L1, EPS8L2, ERBB2, ERCC6L, ERN1, ERRFI1, ESR1, ESR2, ETHE1, ETV1,
ETV5, EXOC3L2, FAM219A, FAM241B, FAM47A, FARP2, FASN, FBXW7, FCHO1, FEN1, FGF1, FGG, FHDC1, FHOD1, FIGNL1, FMNL2, FMNL3, FNBP1, FOXG1, FOXJ2, FOXK1, FOXK2, FOXO1, FOXO3, FOXP3,
FOXP4, FRMD4B, FRS2, FRYL, FSCN1, FTSJ3, FXR2, FXYD1, GABRB3, GANAB, GAS7, GATA1, GATA2, GATA3, GATA4, GHRL, GIPC1, GIT1, GIT2, GJA1, GJB1, GLUL, GMIP, GNA15, GNAZ,
GNS, GPATCH2, GPATCH8, GPKOW, GPR15, GPRIN1, GPX1, GRAMD1A, GRIA1, GRIK1, GRIN1, GRIN2B, GRK4, GRK7, GRM7, GRN, GSK3A, GTSE1, H1-10, H2AC18, H2AC19, H2AC20, H2AC21, H2AC6, H2AX,
H2BC3, HABP4, HBP1, HDAC6, HECW1, HELLS, HERC2, HEXIM1, HLA-A, HMGB1, HMGN1, HMGN5, HNRNPA0, HNRNPA1, HNRNPA1L2, HNRNPA3, HNRNPK, HNRNPL, HOOK1, HOXA9, HPS3, HPSE, HRC, HSD17B11, HTT,
IFI16, IGF2BP3, IGFBP3, IGHMBP2, IL16, IL2RA, ILF3, ILK, INCENP, INF2, INO80C, INPPL1, IRAG1, IRAG2, IRF2BP2, IRS1, IRS2, ITCH, ITGB4, ITPR3, JADE3, JPT1, JPT2, JUP, KALRN,
KANK1, KANK3, KATNIP, KCNAB2, KCNC4, KCNH2, KCNJ8, KCNK12, KCNK9, KCNQ2, KCNQ5, KCTD10, KDM1A, KHDRBS1, KIAA0930, KIAA1671, KIF13A, KIF13B, KIF14, KIF1C, KIF2C, KIF3A, KIN, KIR3DL1, KIT,
KLF10, KMT2A, KMT2B, KPNA3, KRAS, KRT18, KRT19, KTN1, L1CAM, LARP1, LARP4B, LATS2, LBR, LDB1, LEMD2, LHX3, LIMA1, LIMK2, LIN28B, LLGL1, LLGL2, LMF2, LMNA, LPAR1, LRCH2,
LRFN4, LRP2, LRRFIP2, LTF, LYST, MACF1, MADD, MAGI3, MAP1S, MAP3K11, MAP3K2, MAP7, MAP7D1, MAPKAP1, MAPRE2, MARCKS, MARCKSL1, MARK2, MAST1, MAST3, MAST4, MCF2L, MCM2, MCM4, MCRIP1,
MCTP2, MCU, MDC1, MDFI, MECP2, MEPCE, MFSD2B, MIA2, MICALL1, MIDEAS, MKI67, MKNK2, MLF2, MLPH, MMP14, MORC2, MORC3, MORF4L2, MPLKIP, MPRIP, MRE11, MRPL15, MSH6, MSX2, MTCL1,
MTCL2, MTF2, MTMR10, MTMR14, MTUS1, MTX1, MYBBP1A, MYBPC3, MYL9, MYO18A, MYO1E, MYO1F, MYO7B, MYOD1, NAB2, NADK, NAV1, NAV2, NCAPD2, NCF1, NCF4, NCK1, NCOR2, NDE1, NDUFS4,
NEO1, NF1, NF2, NFATC1, NFIC, NFKB2, NFKBIA, NGFR, NHERF1, NHSL1, NHSL3, NIFK, NKAP, NKX3-1, NLGN4X, NOC2L, NOLC1, NOP2, NOP56, NOP58, NOTCH4, NOX5, NOXA1, NPHP4, NR1H4,
NR2F6, NR4A1, NR4A2, NR4A3, NRF1, NSD1, NSD2, NSMCE4A, NUCKS1, NUFIP2, NUMA1, NUMB, NUMBL, NUP107, NUP133, NUP98, NUSAP1, OGFR, ORAI1, ORC2, OSBPL10, OSBPL11, OSBPL1A, OSBPL9, OTUD4,
OXR1, P2RY2, P3H3, PA2G4, PABPC1, PABPC1L2A, PABPC1L2B, PABPC3, PABPC4, PACS2, PACSIN2, PAK2, PAK3, PAK4, PALLD, PALS2, PAPOLA, PARP4, PDCD4, PDE3A, PDE3B, PDGFRA, PDLIM3, PDXDC1, PEAR1,
PEBP1, PEG3, PELI1, PER1, PFKP, PGBD3, PHACTR2, PHACTR3, PHACTR4, PHF2, PHF3, PHF6, PHIP, PHLDB1, PIANP, PIGB, PIK3AP1, PIKFYVE, PIM1, PIMREG, PIP5K1A, PIP5K1C, PITPNA, PITPNB, PKD2,
PKMYT1, PKP1, PKP4, PLCG2, PLCH1, PLD1, PLEC, PLEK, PLEK2, PLEKHA3, PLEKHA5, PLEKHA6, PLEKHG3, PLEKHN1, PLEKHO1, PLG, PLIN5, PLPP7, PLXDC2, PLXNB1, PML, PNPLA6, PNPO, POLR1G, POLR3D,
POM121C, PPARGC1A, PPHLN1, PPIL4, PPIP5K2, PPM1H, PPP1CA, PPP1R10, PPP1R12A, PPP1R12C, PPP1R13L, PPP1R3G, PPP2R5A, PPP2R5D, PREX1, PRICKLE3, PRM2, PRP4K, PRPF38B, PRRC2A, PRRC2C, PRRT3, PSEN1, PTGDR2, PTPN1,
PTPN12, PTPN14, PTPN22, PTPN6, PTPRB, PXN, PYGO2, RAB25, RAB40C, RAB44, RAD17, RAD18, RAD54B, RALA, RALB, RALGAPB, RANGAP1, RAP1GAP, RAP1GAP2, RAPH1, RARA, RARG, RASAL2, RASAL3, RASGRP1,
RASGRP2, RASGRP3, RASGRP4, RASSF1, RASSF8, RBL2, RBM17, RBM25, RBM26, RBM34, RBM8A, RBMX, RBSN, REEP3, REM2, REPS1, REV3L, REXO1, REXO4, RGS18, RICTOR, RIF1, RIPOR3, RND3, RNF111,
RNF217, RNF40, RNMT, RNPS1, ROCK2, RPGR, RPL15, RPL28, RPL4, RPP38, RPS11, RPS27, RPS27L, RPS6KB2, RRAD, RSBN1, RSL1D1, S1PR1, S1PR4, SAC3D1, SACK1H, SAMSN1, SART1, SASH3, SAXO6,
SBSPON, SCAF1, SCAF4, SCN7A, SCNM1, SELL, SENP1, SEPTIN2, SEPTIN9, SETD2, SF1, SF3B1, SFSWAP, SGCB, SH2B1, SH3RF2, SHB, SHC1, SHKBP1, SHROOM3, SLA, SLA2, SLC12A5, SLC12A8, SLC14A2,
SLC18B1, SLC39A7, SLC45A4, SLC8B1, SLC9A1, SMARCC1, SMCHD1, SMN1, SMN2, SMPD3, SNAI2, SON, SORBS1, SOX9, SP100, SPAG5, SPAG9, SPATS2L, SPEN, SPN, SPNS1, SRC, SRGAP2, SRP19, SRRM1,
SRRM2, SRRM3, SRSF1, SRSF10, SRSF2, SRSF4, SRSF7, SRSF8, SRSF9, SSB, SSRP1, SSTR5, STK38, STK38L, STK39, STON2, STYX, SUN1, SUPT16H, SYK, SYNE4, SYT6, SYTL1, SYTL2, TACC1,
TACC2, TACC3, TACSTD2, TAF15, TAF2, TAF4, TANC1, TANC2, TAOK1, TAOK2, TBC1D1, TBC1D10A, TBC1D10B, TBC1D4, TBKBP1, TBXA2R, TCEAL1, TCF20, TCF3, TDP1, TERT, TFAP2A, TFPT, TGM1, THRAP3,
THSD1, TICRR, TJP1, TJP2, TJP3, TKFC, TMEM169, TMEM238, TNFRSF1A, TNFRSF4, TNNI3, TNRC6B, TNRC6C, TOPBP1, TP53, TP53BP1, TP53RK, TP63, TPR, TPX2, TRA2A, TRA2B, TRIM17, TRIP12, TRMO,
TRMT11, TROAP, TRPC1, TRPC6, TRPM7, TRPM8, TRPS1, TRPV1, TRPV6, TSC22D4, TSLIG3A, TSN, TTBK1, TTK, TTN, TWIST1, UBASH3B, UBE2O, UBR5, UCKL1, UFD1, UFL1, UHRF1, UNC13D, UNK,
USP1, USP24, USP32, USP35, USP54, VCP, VDR, VEPH1, VHL, VIRMA, VPS13D, VRK1, VTN, WAPL, WDR11, WDR13, WDR37, WIPF1, WIPF2, WNK1, WNK4, YBX3, YWHAB, YWHAG, YWHAZ,
YY1, ZC3H11A, ZC3H11B, ZC3H13, ZC3HAV1, ZCCHC17, ZDHHC5, ZFP36L1, ZFYVE26, ZNF148, ZNF24, ZNF407, ZNF592, ZNF609, ZNF638, ZNF687, ZNF696, ZNF830, ZZZ3
